Organism: Homo sapiens
Source: Harmonizome dataset PID Pathways
Set type: pathway
Association: protein-pathway associations from curated pathways
Measurement: association by literature curation

Genes (46):
- ADAM10 (ADAM metallopeptidase domain 10)
- APC (APC regulator of Wnt signaling pathway)
- APH1A (aph-1A gamma-secretase subunit)
- APH1B (aph-1B gamma-secretase subunit)
- AXIN1 (axin 1)
- CCND1 (cyclin D1)
- CREBBP (CREB binding lysine acetyltransferase)
- CSNK1A1 (casein kinase 1 alpha 1)
- CSNK2A1 (casein kinase 2 alpha 1)
- CTBP1 (C-terminal binding protein 1)
- CTNNB1 (catenin beta 1)
- DKK1 (dickkopf Wnt signaling pathway inhibitor 1)
- DKK2 (dickkopf Wnt signaling pathway inhibitor 2)
- DLL1 (delta like canonical Notch ligand 1)
- DTX1 (deltex E3 ubiquitin ligase 1)
- DVL1 (dishevelled segment polarity protein 1)
- FBXW11 (F-box and WD repeat domain containing 11)
- FOS (Fos proto-oncogene, AP-1 transcription factor subunit)
- FRAT1 (FRAT regulator of Wnt signaling pathway 1)
- FZD1 (frizzled class receptor 1)
- GSK3B (glycogen synthase kinase 3 beta)
- HDAC1 (histone deacetylase 1)
- HNF1A (HNF1 homeobox A)
- JUN (Jun proto-oncogene, AP-1 transcription factor subunit)
- KREMEN2 (kringle containing transmembrane protein 2)
- LRP6 (LDL receptor related protein 6)
- MAP3K7 (mitogen-activated protein kinase kinase kinase 7)
- MAPK1 (mitogen-activated protein kinase 1)
- MAPK3 (mitogen-activated protein kinase 3)
- MYC (MYC proto-oncogene, bHLH transcription factor)
- NCSTN (nicastrin)
- NEDD4 (NEDD4 E3 ubiquitin protein ligase)
- NKD1 (NKD inhibitor of Wnt signaling pathway 1)
- NLK (nemo like kinase)
- NOTCH1 (notch receptor 1)
- PPARD (peroxisome proliferator activated receptor delta)
- PPP2R5D (protein phosphatase 2 regulatory subunit B'delta)
- PSEN1 (presenilin 1)
- PSENEN (presenilin enhancer, gamma-secretase subunit)
- RBPJ (recombination signal binding protein for immunoglobulin kappa J region)
- SSPOP (SCO-spondin, pseudogene)
- TAB1 (TGF-beta activated kinase 1 (MAP3K7) binding protein 1)
- TLE1 (TLE family member 1, transcriptional corepressor)
- TLE5 (TLE family member 5, transcriptional modulator)
- WIF1 (Wnt inhibitory factor 1)
- WNT1 (Wnt family member 1)

Set: Presenilin action in Notch and Wnt signaling
Link: http://public.ndexbio.org/#/network/f51de83a-6194-11e5-8ac5-06603eb7f303
